Organism: Mus musculus
Source: miEAA, GO Annotations indirect mature

microRNAs (21):
- mmu-miR-34b-5p
- mmu-miR-758-3p
- mmu-miR-3087-3p
- mmu-miR-125b-2-3p
- mmu-miR-3473d
- mmu-miR-129-5p
- mmu-miR-1896
- mmu-miR-425-5p
- mmu-miR-465c-5p
- mmu-miR-362-5p
- mmu-miR-3085-3p
- mmu-miR-5098
- mmu-miR-3065-5p
- mmu-miR-465b-5p
- mmu-miR-3064-5p
- mmu-miR-3470b
- mmu-miR-674-5p
- mmu-miR-465a-5p
- mmu-miR-297a-5p
- mmu-miR-224-5p
- mmu-miR-149-5p

microRNA set: protein localization to cytoplasmic stress granule (GO:1903608)
